Organism: Mus musculus
Source: Enrichr library Allen Brain Atlas
Set type: genes expressed above or below the brain average in a brain structure
Resource: http://www.brain-map.org/

Up-regulated or higher (301):
Aldob Pygl P2rx2 Edn1 Fcgrt OR13C8 Lamc2 Edem3 Tbc1d25 Rnase11 Npm3 Sp1 Tex11 Stat5a Actbl2 Pawr Zfpm2 Mynn Or11h6 Egflam Gc Ly6g6d Mei1 Wdr73 Slc5a8
Fancc Fsip2 Klrg2 Itga8 Actn2 Or10p1 Nr2e1 Tmem132c Ms4a3 Stag2 Zscan5b SLCO1B3 Rnase13 Ripor3 Cdkl1 Nlrp12 Nrk Lims1 Pdcl2 Slc2a2 Lmf1 Cysltr2 Gpr55 Chrna3 Smpdl3b
Otub2 Cdh19 Rtkn2 Btn2a2 Prss27 Samd11 Otx2 Gpr33 Xpnpep2 Atp7b Srpk3 Nek3 Neurod4 Calcrl Ube2e1 SLFN12L CXORF23 Klf2 Spag5 Ephb3 Srd5a1 Krtap15-1 Krt36 Mesp1 Cxxc4
S100a8 Spopl Or6s1 Vsig10l Gfer C1ORF53 ZNF606 C2ORF61 Oplah Ap1s2 Neto2 Ube2t Ifna4 Hgf Lims2 Pfas OR1L6 C17ORF53 Icmt Slc25a29 Crygc Angpt4 Catsperb Fat4 Slc12a5
Cyp7a1 Gna13 Kcnd3 Tmem39a Exd1 Pla2g1b Shbg Gdf15 Ednra Spo11 Adgrf4 Prex2 OR1S1 Pi15 Krt81 Mst1r S100a6 ZNF726 C2cd4c Adam28 CYP2C9 Slc14a2 Morn2 C19ORF18 Prss41
Sox14 Cd3g Rfx6 Cxcl2 Nr1h3 Gli3 Prg2 Pms1 Pgpep1l Sgcg Fam151b Ciita Gabrr2 Lypd6 Rbpms VN1R4 Lef1 Or6a2 Asgr2 Pcdh18 Cyth4 Elmod2 Prpf4 Traf4 Nfkb2
C19ORF66 Ramp1 Pank2 Smarca4 Stx3 Mei4 Krt6b Tktl2 C11ORF88 Adcy7 Ccl25 Gtf3a Alas2 Pitx2 Serpina11 Ugt3a1 Rnf111 Pyroxd2 Hyal4 ZNF558 Il36a ZNF205 Zfp37 Kat2b Fbxl7
Vezf1 Ttc36 Ambn Ankk1 Ogg1 Pcdhga2 Lypd6b Sephs1 Fam180a Or2b11 Or51i2 Ubqln2 Tmbim4 Iqcf5 Mrc1 Mpl Rnase12 Tigd2 Slc6a20b Ddo Cacna2d4 OR8H1 Or4q3 Tiprl Or13j1
Atxn1 Tpd52l1 Phldb2 Rorb Rpl27 Pigc Mab21l1 Crybb3 Nherf4 Cplx3 Aloxe3 Myocd Tlcd2 Chrna9 Sema4d Cavin1 Dydc1 Zfp467 Ptchd3 Or9a2 Bnc2 Igfals Tut4 Sema4c ZNF778
Nek8 Ppp3r2 Chrnb3 Or4n5 Wbp2nl Msr1 Yes1 Neurl2 Mzt1 Slc5a12 Casp8 Pkhd1 Fam72a Npnt Dzip3 Plekhn1 Dsg4 Elp4 Tceal7 Lrrtm2 Kif6 Pigv Neurog2 Fam162b C10ORF107
Adra2b Smc4 LOC102723903 Adh4 Prps1l1 Ccin Ephx3 Hdac10 Gabrr1 Pfkfb1 Axin2 Tes Rnf144a Tbc1d21 Cidea OR3A3 Nkain3 Tssk2 Acer3 TRIM6-TRIM34 Ovch2 Gucy2f Dio1 Tnfrsf11a Wasf3
Cop1 Cachd1 Igsf3 Pkhd1l1 Dclre1c Prkag3 Amhr2 ZNF780B Slc11a1 Serpina7 Rptn Txndc8 Ly86 Otop2 Pde3a Qrich2 Frem2 Or1b1 Thbd Pigl Minpp1 Plac8l1 Gys2 Or6n1 Lpxn
Tbx22

Down-regulated or lower (300):
Abcd4, Abhd12b, Abhd2, Abhd5, Acads, Actn4, Adi1, Adm, Adrm1, Aff3, Agfg2, Aimp2, Als2, Amdhd2, Ankmy2, Apoc2, Appbp2, Arf3, Arhgap36, Arhgdia, Arl4a, Arpc2, Ascc2, Atp11b, B3gnt8,
Bag2, Bbs7, Bcl2l2, Bfar, Bhlha15, Bid, Bub1, C14ORF37, C15ORF57, C17ORF70, C19ORF43, C19ORF47, C1ORF85, C3ORF38, C5ORF30, Cacng4, Carm1, Cbr1, Cbx5, Ccdc137, Cd8b1, Cdc34, Cetn2, Cfap263, Cfap68,
Chchd5, Chchd6, Cisd2, Clptm1l, Cnot1, Cntn1, Col2a1, Col4a2, Col9a1, Comt, Coq8b, Cotl1, Cpsf3, Crh, Crtc2, Csrnp2, Cxcl10, Cyp51, Dcdc2a, Ddah2, Dhcr7, Dhrs11, Dhrs7, Dhx30, Dlx1,
Dnaja4, Dnajb4, E2f2, Ears2, Ech1, Edf1, Eefsec, Egr4, Eif2ak1, Eif2s1, Eif4a3, Emd, Emg1, Eno4, Enox2, Entpd5, Epm2aip1, Ercc4, F2, Fabp5, Fam162a, Fbxo8, Fdft1, Fdps, Fgd2,
Fhad1, Fis1, Galnt11, Glo1, Gls, Gng11, Gtf2h2, Gtf3c2, Gtf3c5, Haus8, Hax1, Ppox, Hdac6, Hinfp, Hmx3, Hook3, Hsd17b13, Hsd3b7, Idnk, Ift52, Ikzf3, Ilkap, Ipo13, ISY1-RAB43, Kcnv2,
Kifc1, Klhl15, Kmt5c, Kras, Kti12, L2hgdh, Larp1, Lcmt1, Ldhd, Lig1, Lime1, Lman2l, Lmbrd1, Lmo7, Manbal, Mapkap1, Mapre1, Marco, Mcee, Mcrs1, Mettl6, Mical2, Mpnd, Mrpl12, Mrpl32,
Mrps12, Mrps2, Mrps23, Mrps28, Myh4, Myo5b, Mypn, N4bp2l1, Naa16, Nab1, Ncstn, Ndst1, Negr1, Nfkbie, Nfu1, Nol11, Nol12, Nol3, Nsmce1, Nsun5, Nucb2, Odf2l, Olfml2b, Oma1, Ormdl3,
Osbpl6, Osgin1, P4ha2, Paics, Pak3, Pan3, Pcdh17, Pcgf6, Pcmtd1, Pdgfa, Pecr, Pex5, Pfdn2, Pglyrp2, Phf23, Phkb, Pip5k1b, Plbd1, Plekha1, Pnpla2, Pnpo, Poc5, Polr2b, Polr3c, Prelid3b,
Prkci, Proz, Ptgr2, Rab22a, Rab3b, Rabl2, Rala, Retreg1, Rexo2, Rin2, Riox2, Rmnd1, Rnf115, Rnf121, Rnf167, Rnps1, Rpl18a, Rpn1, Rps13, Rps19, Rps6kl1, Runx1, Ryr1, Sec63, Setd5,
Sfrp2, Sh3bp5l, Slc16a4, Slc26a8, Slc29a1, Slc33a1, Slc41a3, Slc5a3, Slc68a1, Smg5, Snrnp27, Spryd4, Sptlc1, Srbd1, Stc1, Stn1, Stxbp2, SULT1C3, Syt4, Tbc1d9, Tbck, Tbrg4, Tbxas1, Tcta, Terf1,
Tfcp2, Tfpt, Thop1, Thra, Tmed4, Tmeff1, Tmem186, Tmem237, Tmem39b, Tmem9b, Tmlhe, Tomm6, Top3b, Tor1a, Lcp1, Tpp1, Trappc2l, Trappc5, Trh, Trmt5, Trmt6, Tspan33, Ttll12, Txn1, Ube2a,
Ubl4a, Uggt2, UGT1A3, Use1, Uso1, Usp16, Usp48, Utp6, Vat1, Vkorc1l1, Vps37c, Vps54, Vps72, Wnt4, Xrcc6, Yap1, Ybx1, Zdhhc5, Zfand5, Zfp148, Zfp410, Zfp42, Zfp654, Zmat5, Zscan21

Gene list: colliculus superior
